Set: HSF4 human tf ARCHS4 coexpression
Species: Homo sapiens
Database: Enrichr library ARCHS4 TFs Coexp
Set type: genes whose expression correlates most with the named gene across public RNA-seq samples
Resource: http://amp.pharm.mssm.edu/archs4

Genes (299):
PKD1P1 PLXNB1 HID1 ATP13A2 CLASRP MYO18A RP11-958N24.1 ST8SIA6 TNS2 ANKRD24 PICK1 PANX2 FHIP2B NQO2 SEMA3B NFIC TNPO2 SLC25A29 CEMP1 AC009120.3 TPCN1 RP11-295K3.1 RAB11FIP3 KLC2 SBF1
REXO1 HOOK2 DNM1 DPP7 MAPKAP1 CHRD COMTD1 POTEJ SGSM3 ZNF316 TBC1D17 DPH7 RABL6 MUS81 PLXNB2 GDI1 MGRN1 NOXA1 NOL3 TMEM63C SCNN1D SMG1P7 CES3 BTBD2 MZF1
NUMA1 TMEM175 PLCG1 WASH6P CLSTN3 KDM4B PLEKHM2 LAMA5 AGAP3 HIP1R ACADVL IQSEC2 NDRG2 RHBDF1 AC005363.9 ZMIZ2 ANKRD30A ACAP3 IGSF8 SIN3B PI4KAP1 WASH2P THOC1 AP4B1 ULK1
SNRNP70 DMPK CNKSR1 KMT2B HSPD1P11 MINK1 KIAA0513 TBC1D9B PGA4 ABCC11 FAM193B ASNSP1 RHPN1 PPP1R37 MTATP6P1 RP11-430H12.2 AGAP9 UTP14A NPIPB3 FAM27D1 CLUH NCOR2 NEURL4 ZNF512B MTA1
PILRB RHBDL1 CPT1B CDK18 ATXN2L DDX54 SNAPC4 MAN2A2 POTEI MAN2C1 AC023283.1 ABCA2 MT-ND3 KLHL17 ZNF275 B4GALNT4 CUL7 TLE5 PI4KA ARFGAP1 RP11-122L4.2 DNAJB2 TBC1D7 LMNTD2 SYT7
IFITM10 SLC2A4RG KIF12 REPIN1 SPTBN4 CLCN7 NPIPA1 MLPH ADCK5 RGL2 TMEM94 SGSM2 ICAM5 NPEPL1 PIP5K1C KCNK12 RALGDS GIT1 HSF1 PTPN23 TBC1D3L RAI1 HDAC10 MTSS2 PPFIA4
CABIN1 CPNE7 SEC31B IL40 INTS1 DVL1 GIGYF1 TSC2 CPLX1 NPDC1 KIF25 RTEL1-TNFRSF6B ATN1 NAGLU SH2B1 EEF1A2 TDH D2HGDH RP11-5A19.5 ASPSCR1 CAPN15 RUSF1 MAP3K10 ABCA7 CPSF1
CRACR2B MICALL2 RP11-795F19.5 PNPLA7 SYCP2 CUL9 TTLL3 PACSIN1 PFKL TAOK2 SRRM2 ZNF865 RBCK1 NISCH GAA FBRSL1 SCAF1 NECAB3 LENG8 INF2 WASH7P H1-12P LTBP3 PPIP5K1 PKD1P6
TNRC18 ELMO3 ATP8A2P1 EME2 PLEKHN1 ABCC12 WASH3P LSM2 BCAM MTND2P31 PGA5 CLSTN1 ANAPC2 SPATA20 ARHGAP40 ZNF692 CRIPAK ATP13A1 OGFR DUS1L SCN1B SMARCC2 TELO2 SLC25A23 TOM1L2
MAP3K6 MROH1 TAF1C SH3GLB2 SEPTIN14P2 SCRIB POLRMT KCTD15 TMEM259 AC138969.4 MAN1B1 RGS11 TPRA1 PIDD1 MTND3P22 INPPL1 BOP1 ZNF467 CIC RP11-2C24.9 PGGHG RGL3 LRRC45 FAR2P4 TNK2
TEF RGSL1 PACS2 OPLAH KIFC2 LZTS2 MAST2 RHOT2 MAFK MT-ND4 AP000705.8 ZDHHC8 IDUA RP11-755J8.1 FASTK PLXNB3 MYO15B TUBGCP6 PKD1 AGAP6 CCNL2 CEP170B ZSWIM8 MINDY4 ANKRD20A11P
P2RX6 KAT2A CFAP53 PPP1R16A CDK11A SYMPK GABBR1 CAMTA2 MAPK8IP3 DVL3 PPP1R12C SLC22A31 PPOX SREBF1 FAAP100 SSH3 CDK5RAP3 WDR13 RAPGEF3 BMS1P8 JAG2 MMP17 KRT8P2 ADGRB2
